# BIOCARTA_FXR_PATHWAY

Organism: Homo sapiens
Source: MSigDB C2, Enrichment Map gene sets

Genes (7):
- FABP6 (fatty acid binding protein 6)
- NR1H4 (nuclear receptor subfamily 1 group H member 4)
- RXRA (retinoid X receptor alpha)
- LDLR (low density lipoprotein receptor)
- NR0B2 (nuclear receptor subfamily 0 group B member 2)
- NR1H3 (nuclear receptor subfamily 1 group H member 3)
- ABCA1 (ATP binding cassette subfamily A member 1)
